Organism: Macaca mulatta
Source: Gene Ontology annotations
Aspect: molecular function
Evidence codes: IBA biological aspect of ancestor; IEA electronic annotation; ISS sequence or structural similarity

Genes annotated directly (4):
- PDE11A: enables, IBA; IEA
- PDE2A3: enables, IEA; ISS
- PDE3A: enables, IBA; IEA
- PDE4D: enables, IBA; IEA

Genes annotated directly: enables, IEA (6):
- ARAP1 (ArfGAP with RhoGAP domain, ankyrin repeat and PH domain 1)
- PDE1A
- PDE1B
- PDE1C
- PDE2A
- PDE8B

Genes annotated directly: enables, IEA; IBA (9):
- PDE7A
- PDE8A
- PDE7B
- PDE3B
- PDE4A
- PDE10A
- PDE4B
- AGGF1 (angiogenic factor with G-patch and FHA domains 1)
- PDE4C

Genes annotated directly: enables, IBA (5):
- PDE6C
- PDE9A
- PDE6A
- PDE6B
- PDE5A

GO term: 3',5'-cyclic-AMP phosphodiesterase activity
Catalysis of the reaction: 3',5'-cyclic AMP + H2O = AMP + H+.
Identifier: GO:0004115
Synonyms: 3',5' cAMP-specific phosphodiesterase activity; 3',5'-cAMP-specific phosphodiesterase activity; 3',5'-cyclic-AMP-specific phosphodiesterase activity; adenosine 3',5'-cyclophosphate-specific phosphodiesterase activity; cAMP-specific phosphodiesterase activity; cyclic AMP-specific phosphodiesterase activity
Parent terms: is a 3',5'-cyclic-nucleotide phosphodiesterase activity
Child terms with annotated genes: calmodulin-activated dual specificity 3',5'-cyclic-GMP, 3',5'-cyclic-AMP phosphodiesterase activity (3)
